Organism: Homo sapiens
Source: miEAA, GO Annotations indirect mature

microRNAs (277):
hsa-let-7a-3p hsa-let-7b-3p hsa-let-7b-5p hsa-let-7c-5p hsa-let-7d-5p hsa-let-7f-1-3p hsa-let-7f-2-3p hsa-let-7f-5p hsa-let-7g-5p hsa-miR-101-3p hsa-miR-106a-3p hsa-miR-106a-5p hsa-miR-106b-5p hsa-miR-1185-1-3p hsa-miR-1185-2-3p hsa-miR-1200 hsa-miR-122-5p hsa-miR-1228-3p hsa-miR-1237-3p hsa-miR-1248 hsa-miR-1253 hsa-miR-125a-5p hsa-miR-1266-3p hsa-miR-1267 hsa-miR-1276
hsa-miR-128-3p hsa-miR-1283 hsa-miR-130a-3p hsa-miR-130b-3p hsa-miR-132-3p hsa-miR-1324 hsa-miR-1343-3p hsa-miR-135b-5p hsa-miR-140-5p hsa-miR-142-3p hsa-miR-142-5p hsa-miR-144-3p hsa-miR-145-5p hsa-miR-146a-5p hsa-miR-147a hsa-miR-148a-3p hsa-miR-155-5p hsa-miR-15b-5p hsa-miR-17-5p hsa-miR-181a-5p hsa-miR-181c-5p hsa-miR-1827 hsa-miR-185-5p hsa-miR-188-5p hsa-miR-18a-5p
hsa-miR-18b-5p hsa-miR-1910-3p hsa-miR-192-3p hsa-miR-196a-3p hsa-miR-196a-5p hsa-miR-196b-5p hsa-miR-199a-5p hsa-miR-19a-3p hsa-miR-19b-3p hsa-miR-200a-3p hsa-miR-200b-3p hsa-miR-202-5p hsa-miR-203a-3p hsa-miR-204-3p hsa-miR-204-5p hsa-miR-205-5p hsa-miR-206 hsa-miR-20a-5p hsa-miR-20b-5p hsa-miR-21-5p hsa-miR-211-5p hsa-miR-2115-3p hsa-miR-212-3p hsa-miR-216a-3p hsa-miR-216a-5p
hsa-miR-218-1-3p hsa-miR-223-3p hsa-miR-2276-5p hsa-miR-23b-5p hsa-miR-24-3p hsa-miR-2682-5p hsa-miR-27a-3p hsa-miR-27b-3p hsa-miR-29b-1-5p hsa-miR-29b-3p hsa-miR-300 hsa-miR-301a-3p hsa-miR-301b-3p hsa-miR-302b-3p hsa-miR-302d-3p hsa-miR-3065-5p hsa-miR-3153 hsa-miR-3156-5p hsa-miR-3182 hsa-miR-3183 hsa-miR-3200-5p hsa-miR-320a-3p hsa-miR-320b hsa-miR-320c hsa-miR-320d
hsa-miR-320e hsa-miR-323a-3p hsa-miR-324-3p hsa-miR-324-5p hsa-miR-329-3p hsa-miR-335-5p hsa-miR-33a-3p hsa-miR-34a-5p hsa-miR-34b-5p hsa-miR-34c-5p hsa-miR-3529-5p hsa-miR-3609 hsa-miR-361-5p hsa-miR-3613-3p hsa-miR-362-3p hsa-miR-3666 hsa-miR-3681-3p hsa-miR-370-3p hsa-miR-371a-5p hsa-miR-372-3p hsa-miR-372-5p hsa-miR-373-3p hsa-miR-374a-3p hsa-miR-376c-3p hsa-miR-379-5p
hsa-miR-381-3p hsa-miR-3927-3p hsa-miR-3978 hsa-miR-409-3p hsa-miR-422a hsa-miR-425-5p hsa-miR-4287 hsa-miR-4295 hsa-miR-4316 hsa-miR-4324 hsa-miR-4429 hsa-miR-4438 hsa-miR-4469 hsa-miR-4480 hsa-miR-449a hsa-miR-449b-5p hsa-miR-449c-5p hsa-miR-4502 hsa-miR-454-3p hsa-miR-4643 hsa-miR-4644 hsa-miR-4646-5p hsa-miR-4649-3p hsa-miR-466 hsa-miR-4666a-3p
hsa-miR-4668-5p hsa-miR-4685-3p hsa-miR-4722-5p hsa-miR-4723-3p hsa-miR-4732-5p hsa-miR-4757-5p hsa-miR-4768-3p hsa-miR-4789-3p hsa-miR-4789-5p hsa-miR-4796-3p hsa-miR-484 hsa-miR-485-5p hsa-miR-486-5p hsa-miR-488-3p hsa-miR-490-3p hsa-miR-495-3p hsa-miR-495-5p hsa-miR-5008-3p hsa-miR-503-3p hsa-miR-503-5p hsa-miR-505-3p hsa-miR-5089-3p hsa-miR-510-3p hsa-miR-515-5p hsa-miR-5193
hsa-miR-519a-3p hsa-miR-519b-3p hsa-miR-519c-3p hsa-miR-519d-3p hsa-miR-519e-5p hsa-miR-520a-3p hsa-miR-526b-3p hsa-miR-544b hsa-miR-548ac hsa-miR-548ah-5p hsa-miR-548av-3p hsa-miR-548bb-3p hsa-miR-548c-3p hsa-miR-548d-3p hsa-miR-548g-3p hsa-miR-548h-3p hsa-miR-548u hsa-miR-548z hsa-miR-551b-5p hsa-miR-5590-3p hsa-miR-5680 hsa-miR-5688 hsa-miR-570-3p hsa-miR-5702 hsa-miR-574-3p
hsa-miR-574-5p hsa-miR-582-5p hsa-miR-590-5p hsa-miR-595 hsa-miR-606 hsa-miR-6072 hsa-miR-6089 hsa-miR-610 hsa-miR-624-3p hsa-miR-630 hsa-miR-633 hsa-miR-642a-5p hsa-miR-6501-5p hsa-miR-6511a-5p hsa-miR-652-3p hsa-miR-655-3p hsa-miR-660-3p hsa-miR-663a hsa-miR-6721-5p hsa-miR-6733-5p hsa-miR-6737-3p hsa-miR-6739-5p hsa-miR-6742-3p hsa-miR-6744-3p hsa-miR-675-5p
hsa-miR-6758-3p hsa-miR-6758-5p hsa-miR-6769b-3p hsa-miR-6770-5p hsa-miR-6777-3p hsa-miR-6783-3p hsa-miR-6795-3p hsa-miR-6800-3p hsa-miR-6806-5p hsa-miR-6808-5p hsa-miR-6817-3p hsa-miR-6818-5p hsa-miR-6826-3p hsa-miR-6831-5p hsa-miR-6832-3p hsa-miR-6832-5p hsa-miR-6845-3p hsa-miR-6852-5p hsa-miR-6856-5p hsa-miR-6867-3p hsa-miR-6867-5p hsa-miR-6868-3p hsa-miR-6873-3p hsa-miR-6887-3p hsa-miR-6888-3p
hsa-miR-6889-3p hsa-miR-6891-3p hsa-miR-6892-3p hsa-miR-6893-5p hsa-miR-7110-3p hsa-miR-7112-5p hsa-miR-7113-3p hsa-miR-7151-3p hsa-miR-7152-5p hsa-miR-7157-3p hsa-miR-7159-5p hsa-miR-7161-5p hsa-miR-7162-3p hsa-miR-744-5p hsa-miR-7849-3p hsa-miR-8063 hsa-miR-8083 hsa-miR-8485 hsa-miR-9-5p hsa-miR-92a-3p hsa-miR-93-5p hsa-miR-937-5p hsa-miR-939-3p hsa-miR-940 hsa-miR-944
hsa-miR-98-3p hsa-miR-98-5p

microRNA set: response to cholesterol (GO:0070723)
